# ZNF33B (zinc finger protein 33B)

Organism: Homo sapiens
Source: ChEA3 tissue library, colon
Content: genes co-expressed with the factor in samples of this tissue

Co-expressed genes (300):
ZNF33A, ZFP62, RAD50, DENND11, UBN2, EXOC4, TASOR, CEP57, ZNF587B, VWA8, REV1, SENP6, SCAF11, ARFGEF1, TBL1XR1, ZNF780B, VPS54, MLH3, CEP192, PHF3, ARHGEF12, ZNF12, KRIT1, SMC5, ZZZ3,
N4BP2, UBE3A, SLC44A5, RALGAPB, SPG11, ZSCAN29, KAT14, RAB3GAP2, BRWD3, FAM149B1, KIF21A, AGGF1, VPS8, FNBP1L, ZNF252P, BDP1, NF1, UBR1, ZMYM2, USP24, SLK, PPP6R3, KDM5A, TARBP1, TTC3,
USP34, DNAJC13, RSF1, ECPAS, PPP1R9A, MBTD1, NSD3, C2CD5, CFAP44, MARCHF7, SYNE2, DLG1, RIF1, VPS41, RPS6KA3, ZNF644, LNX2, ZC3H11A, ARID2, MKLN1, KTN1, TPP2, ZKSCAN1, CHD6, DMTF1,
ZNF782, DNAJB14, CDC40, NR2C2, BRWD1, BPTF, ATE1, ZNF514, SOS2, DMXL2, ADAM22, IPO8, PUM2, PPM1A, DGKH, NIPBL, MSH3, THOC2, SEPSECS, CCDC93, SECISBP2, AKAP9, BLTP1, BIVM-ERCC5, USP25,
BRAF, PLCH1, PCM1, GOLGA4, EML4, ALMS1, GCC2, ZNF623, RALGAPA1, SLC25A36, SNX13, AFDN, TMEM161B, CCDC14, ZNF207, PDS5A, TRIP11, NRIP1, NUDT4, BIRC6, PRP4K, ZFYVE16, FKTN, ATR, USP12,
LRBA, WDFY3, STRN, THOC1, DICER1, PARD3, ZNF587, PHKB, ZDHHC23, VPS13A, MAN2A1, LCORL, NBAS, HOOK1, ANKIB1, RMP64, PGGT1B, LNPK, CEP290, WDR11, MAP3K7, PWWP2A, ARHGAP42, MIS18BP1, DMXL1,
ZNF189, PPIP5K1, PRKAA1, MAP3K2, MYSM1, MFN1, ZNF84, RYK, EPC2, OFD1, ARHGAP5, OPA1, UTP14C, DPY19L4, ZBTB41, CDC42BPA, TRIM24, BOD1L1, ZNF443, DOCK1, THAP12, ZNF776, TPR, ASH1L, UFL1,
GDI2, ZBTB44, REPS1, MIOS, YTHDC2, NBR1, PAWR, MGA, TRIM33, DDX17, PTAR1, SPICE1, SMG1, DDI2, HEATR5B, ITCH, ETAA1, RBM41, FBXL4, ATAD1, CEP350, TRPM7, AC026348.1, MATR3, AQR,
USP54, ARFGEF2, ANGEL2, TRAPPC11, KLHL36, MTUS1, PANK1, SETD2, CHD7, TMTC4, CHD9, CNOT1, SMC6, CASK, ADGRA3, PCMTD2, CENPC, SMARCAD1, SP1, PHF14, SHLD2, SCAF8, FAM20B, CMTM4, GLUD1,
SYNJ2BP, ZHX1, TIA1, MYO6, ZNF75D, NSD1, SNX14, SIK2, PIK3C2A, RASA1, KDM3B, KIAA0232, LMBRD2, VPS50, PCF11, HECTD1, LARP1B, DYRK1A, RAB22A, BCLAF1, ERBIN, UBR2, APPL1, CUL5, MED13,
NHLRC3, AKAP11, TRIM44, RBM26, ATRX, INO80, NCKAP1, SMAD4, NKTR, PBRM1, GATAD1, CLPX, TMEM168, ICE2, PATJ, OSBPL9, MYO9A, ZNF740, DNAJC21, STAG1, ROCK2, TRIP12, SMCHD1, ANAPC4, ANKHD1,
CCNG1, SETX, TTC21B, COP1, TOP2B, ZBTB26, CASD1, GPBP1L1, MAP4K3, WAC, RANBP2, BTAF1, RC3H1, CUL4A, SREK1, FAN1, SUDS3, ADD3, ZNF680, N4BP2L2, DOCK5, RB1CC1, SP3, CPSF6, DIAPH2
